Organism: Homo sapiens
Source: Enrichr library Rare Diseases AutoRIF ARCHS4 Predictions
Set type: genes associated with a disease
Resource: https://amp.pharm.mssm.edu/geneshot/

Genes (200):
REXO1, PPP6R1, GPR107, EIF4G1, MYH9, MAPKAPK2, PTBP1, ZDHHC5, USP19, FBXL19, KLF16, BCL9L, HTT, GANAB, NOMO2, MFN2, ADIPOR2, PHRF1, SLC12A4, ATRN, DLST, GCN1, TBC1D9B, PCNX3, MGAT4B,
MOGS, SCYL1, LONP1, MYO1C, KHSRP, SZRD1, SURF4, LMNA, TATDN2, ZNF865, ARHGEF11, CERS2, TMEM214, CHERP, INPPL1, SLC27A4, CAPNS1, NFE2L1, RAD23B, ZC3H7B, BAG6, UBE3C, SENP3, XAB2, ISY1-RAB43,
RAB1B, SEC61A1, DNM2, COPG1, CCAR2, GBF1, CLPTM1, TGOLN2, PRRC2A, SUPT5H, MGAT1, HDGF, ARFGEF2, TRAPPC10, FURIN, GATAD2A, HMGXB3, INF2, HNRNPUL1, SEPTIN9, PLEKHM2, WDR1, UPF1, SYMPK, SLC4A2,
PBX2, HUWE1, PNPLA6, AKT1, ATXN2L, TRIM25, TMEM63B, RAB5C, CALR, ANKRD52, CENPB, RUSF1, NOP9, OGFR, SMARCD2, PRPF8, SDF4, ZNF592, ABCC1, PRKCSH, GAA, LRRC59, RXRA, ARFGAP1, SRCAP,
CDC42BPB, GAK, FAM120A, FLII, BLTP2, TFE3, SMG5, PSMD3, KDM5C, EIF3B, ALDH4A1, ARHGAP35, DVL3, ACTN1, NOMO1, NAGLU, ACTN4, UBE2Z, RPS6KA4, PRPF19, SLC38A10, AKT1S1, FBRS, LASP1, CAPN1,
CNOT12, SBF1, TPD52L2, SCRIB, LAMP1, TRIP12, PTPA, GNB2, IRAK1, DHX38, CLUH, ANAPC2, APH1A, SH3BP5L, POLR2A, PRKACA, PLXNB2, LRP10, SCAF1, U2AF2, RRBP1, PKM, ILRUN, CMTR1, SEC16A,
CARM1, LRP5, STRN4, ABL1, HCFC1, UBR4, CHPF2, ACIN1, GTF3C1, TAOK2, ZSWIM8, RNF40, PACSIN2, TM9SF4, PTPN23, NELFB, SUPT6H, IGF2R, CIC, MAN1B1, HIRA, CNOT3, NIBAN2, ERGIC1, NCOR2,
SLC39A7, PIEZO1, NACC1, KHNYN, NPLOC4, ERF, TRRAP, TRAF7, POM121, GRINA, NDST1, MINK1, AP3D1, TLN1, NUCB1, FAM168B, OGDH, ATXN7L3, KIF1C, FLNA, HDLBP, SART1, P4HB, RAB35, INTS1

Set: Multiple endocrine neoplasia type 2A
